Organism: Drosophila melanogaster
Source: Alliance of Genome Resources curated wild-type expression

Genes expressed here (3):
- Or67d (Odorant receptor 67d): (P-stage, in situ reporter) PMID:30136927
- Or67a (Odorant receptor 67a): (adult stage, in situ reporter); (adult stage, in situ reporter) PMID:16139208; 1 more
- rn (rotund): (adult stage, in situ reporter) PMID:24268416

Structure: adult olfactory receptor neuron Or67a
Adult olfactory receptor neuron (ORN) that expresses Or67a (Benton et al., 2025). Its dendrite transduces signals from antennal basiconic sensillum ab10 and it responds to esters (Benton et al., 2025). Its axon innervates antennal lobe glomerulus DM6, bilaterally (Benton et al., 2025). It develops from an Nab precursor (Benton et al., 2025). There are around 25 of these cells on each side (Benton et al., 2025).
Identifier: FBbt:00067020
Synonyms: adult ORN Or67a; odorant receptor neuron Or67a; ORN (Or67a); ORN ab10A; ORN Ab10B; ORN_DM6
Parent terms: is a antennal olfactory receptor neuron of basiconic sensillum; is a bilateral antennal lobe receptor neuron
